ZNF384 CH12LX MM9
Mus musculus (genes given as human orthologs), ChEA3, ENCODE ChIP-seq library

Content: genes bound by the factor in one ENCODE ChIP-seq experiment

Putative targets (1682):
AAAS ABCA6 ABCC10 ABCG1 ABCG2 ABHD12 ABHD16A ABI1 ABI3BP ABRAXAS2 ABTB3 ACAD11 ACADSB ACAP1 ACAT1 ACOT9 ACP6 ACSL3 ACSL4 ACTR8 ACVR2A ACVR2B ACYP1 ADAM17 ADAMTS10
ADAMTS4 ADAMTS6 ADAMTS7 ADAT1 ADH5 ADHFE1 ADO ADRA1A ADTRP AGA AGER AGPAT3 AGPAT4 AHCTF1 AHSA2P AICDA AIFM1 AKAP12 AKIRIN2 AKR1B10 AKT2 ALDOA ALG5 ALG6 ALKBH1
ALPL AMBRA1 AMHR2 AMIGO1 ANAPC1 ANAPC15 ANAPC5 ANGPTL4 ANK3 ANKRD40 ANKRD54 ANTXR1 ANXA7 AP1G1 AP3S1 APOD APOM APP APPBP2 ARCN1 ARF5 ARHGAP15 ARHGAP18 ARHGAP21 ARHGAP25
ARHGAP31 ARHGAP9 ARHGEF11 ARHGEF4 ARIH2 ARL15 ARL2BP ARL5A ARL8B ARPC3 ARPC5L ARRB2 ARRDC2 ART1 ASF1A ASL ASXL1 ATAD1 ATAD2 ATCAY ATF6 ATG12 ATG16L1 ATG2A ATG2B
ATP11B ATP1B2 ATP5F1A ATP5F1B ATP5MC2 ATP6V0B ATP6V1A ATP6V1E1 ATP6V1G1 ATP7A ATP8B3 ATRIP ATXN1L ATXN2 ATXN2L ATXN3 AVL9 AZI2 AZIN2 B3GNT5 B4GALT7 BABAM2 BACH1 BAG4 BANF1
BARD1 BARHL1 BATF BAZ2B BCAR3 BCAS2 BCL11A BCL6 BCL7A BDP1 BIRC3 BIRC6 BLK BLMH BLTP3A BLVRA BMF BMI1 BMX BNIP3L BRAT1 BRCA1 BRIP1 BRPF3 BTBD9
BTD BTK C12orf57 C1QL3 C2CD3 C2CD5 CAAP1 CABP1 CABYR CAGE1 CALHM6 CALM2 CALR3 CAMK1G CAPNS1 CARD11 CARD6 CARHSP1 CARMIL1 CARMIL3 CASK CASP1 CASP4 CASP8 CASP8AP2
CASS4 CAST CAT CATSPER2 CATSPER4 CBFB CBX6 CC2D2A CCAR1 CCDC116 CCDC138 CCDC14 CCDC146 CCDC163 CCDC170 CCDC22 CCDC77 CCDC80 CCDC88A CCDC92 CCDC93 CCL7 CCM2 CCN4 CCNK
CCR4 CCSER2 CCT6A CD180 CD28 CD48 CD52 CD53 CD80 CDC123 CDC25A CDC26 CDC42SE2 CDC6 CDC73 CDCA4 CDCA5 CDCA7L CDK11B CDK17 CDK5RAP3 CDKAL1 CDKN1B CDYL2 CELF2
CEMIP2 CENATAC CENPA CENPK CENPP CENPQ CEP128 CEP164 CEP41 CEP44 CEP57 CEP57L1 CEP72 CEP83 CEP85 CERS1 CFI CFP CHAC2 CHD2 CHD3 CHEK2 CHFR CHMP2B CHN1
CHSY1 CIAO2A CIRBP CISD3 CIZ1 CKAP2 CKLF CLASRP CLCF1 CLCN5 CLEC1A CLK3 CLMN CLSPN CLTB CLTC CNKSR3 CNOT3 CNPPD1 CNPY3 CNPY4 CNTROB COMMD10 COMMD7 COMMD8
COMTD1 COPRS COPS8 COPZ2 COQ4 COQ5 COQ8A COX6C COX7B CPNE1 CPSF3 CPT1C CRADD CREB3 CREB5 CREBBP CRELD1 CRIM1 CRK CRNKL1 CROCC CRPPA CRTC2 CRYL1 CRYZ
CSF1R CSGALNACT2 CSNK1A1 CSNK1G3 CSNK2A1 CSRNP1 CSTB CTNND1 CTSC CTSL CTSZ CUX1 CWC15 CXCR5 CXXC1 CXXC4 CYB5R1 CYP39A1 CYP51A1 CYTH4 CYTIP DBP DCAF5 DCAKD DCLK2
DCLRE1A DDB2 DDHD1 DDX19A DDX20 DDX23 DDX5 DDX59 DEF8 DFFA DGUOK DHODH DHPS DHRS3 DHX38 DHX58 DHX8 DLAT DLEU2 DLG1 DLGAP5 DNAI3 DNAJA1 DNAJC12 DNAJC13
DNAJC14 DNAJC2 DNAJC8 DNLZ DNM3OS DNTTIP2 DOK2 DOK3 DOP1B DOT1L DPAGT1 DPCD DPF3 DPH3 DPH5 DPYSL2 DR1 DRC2 DRC4 DRC9 DSTN DTD1 DTNB DTWD2 DUS3L
DUSP13B DUSP16 DUSP19 DYNC2I2 DYNLL1 DYNLRB1 DYNLT5 DYRK1A DZIP3 E2F2 EAPP EBAG9 EBF1 EBI3 ECH1 ECT2 EDF1 EEF1B2 EEF2K EEFSEC EEIG2 EGLN2 EGLN3 EGR2 EHF
EID1 EIF1AD EIF2B3 EIF2D EIF3C EIF3D EIF3K EIF3L EIF4E EIF5A ELL ELL3 ELMO2 ELP3 EMC9 EMP1 ENPP2 ENTHD1 ENTPD1 EPAS1 EPC1 EPCAM EPS15 ERBIN ERCC4
ERCC6L ERH ERLIN2 ESR1 ESS2 ESYT2 ETS1 ETV1 ETV4 ETV5 EVX1 EWSR1 EXD2 EXOSC1 EXT2 EXTL1 EXTL3 EYA1 EYA3 F9 FAM111A FAM114A2 FAM117A FAM124B FAM131A
FAM13B FAM156A FAM162B FAM185A FAM216A FAM76B FANCA FANCC FARS2 FAS FASTKD1 FASTKD4 FBXO25 FBXO33 FBXO36 FBXO42 FBXO45 FBXO47 FBXW2 FBXW7 FBXW9 FCHSD2 FCRL1 FDPS FEN1
FES FGFR1OP2 FGGY FHIT FHL3 FIG4 FIGNL1 FIS1 FLI1 FMNL3 FNDC7 FNIP1 FNTB FOS FOXO1 FRAT1 FREM3 FRG1 FSBP FUNDC2 FUS FUT8 FYB1 FYTTD1 FZD7
GADD45B GADD45G GALNT1 GALNT12 GAREM2 GARIN2 GAS2 GAS7 GATA3 GATC GATM GBP7 GCAT GCLC GDF1 GDI1 GDI2 GEM GFI1 GFI1B GFOD2 GGA2 GGT5 GHR GIMAP1
GIMAP3P GIMAP8 GINS1 GJA1 GLG1 GLI1 GLO1 GLRX2 GLUD1 GM2A GNB1 GNB1L GNB2 GNG2 GOLGA3 GOLT1B GOSR2 GOT1L1 GPATCH11 GPBAR1 GPBP1 GPM6A GPN3 GPR171 GPR183
GPR35 GRIK4 GRIPAP1 GRPEL2 GSDMD GSE1 GSKIP GSTT2 GTF2A1 GTF2H2 GTF2IRD1 GTF3A GUCY1A1 GYPC H2AZ1 H3C11 H3C3 H4C4 H4C6 H4C8 HABP2 HACD3 HACL1 HAUS2 HCAR2
HELLS HELZ2 HES1 HEXIM1 HEXIM2 HEY2 HIF1A HILPDA HINT2 HIP1R HIRIP3 HIVEP2 HLCS HLX HMBS HMG20B HMGB1 HMGCLL1 HMGCR HMGN3 HMGN5 HMOX1 HNRNPD HNRNPH1 HNRNPH3
HNRNPL HNRNPU HNRNPUL2 HOXA3 HOXC5 HOXC6 HPDL HPSE HSD17B10 HSD17B12 HSD3B7 HSPA13 HSPA4 HSPB1 HYAL3 IARS2 ICOSLG ID3 IER3IP1 IFIT1 IFIT2 IFNA13 IFRD2 IFT80 IGF1R
IGF2BP3 IKZF5 IL10 IL10RB IL12RB1 IL15 IL1R2 IL1RAP IL23A IL2RA IL3RA IL4 IL6 ILF3 ILK IMMP2L IMMT ING3 ING4 INHBC INIP INO80C INPP4A INSYN2B INTS13
INTS2 IPO11 IQCE IRAG2 IRAK2 IRAK4 IRF2 IRF2BP1 ISCU ITGA3 ITGA4 ITGAM ITGB1BP1 ITGB3 ITM2B ITPKB ITPRID2 IZUMO4 JADE2 JAK2 JAK3 KANSL1L KARS1 KAT2A KAT6A
KAT8 KATNBL1 KBTBD7 KCNK6 KCNMB4 KCTD13 KDM2B KDM3A KDM4D KDM5A KGD4 KHK KHNYN KIF11 KIF16B KIF23 KIF4A KIF5B KIZ KLC2 KLF10 KLF5 KLF6 KLF7 KLHL11
KMT2B KMT5A KNTC1 KPNA2 KRCC1 KRT222 KRT24 KRT86 KYNU L3MBTL3 LAG3 LAMP2 LAMTOR3 LANCL1 LAPTM4A LARP7 LAS1L LBH LCLAT1 LEMD3 LEO1 LETM2 LGALS1 LGI1 LHX1
LIN9 LIPE LIPH LLGL1 LPAR4 LPIN2 LPXN LRIG2 LRP6 LRR1 LRRC1 LRRC39 LRRC46 LRRC49 LRRC57 LSG1 LSM11 LSP1 LST1 LTA LTBP3 LUC7L LUC7L2 LUM LUZP1
LY96 LYL1 LYRM4 LYSMD3 MAD2L1 MAD2L1BP MAGED1 MAGI3 MAGT1 MANEA MAP2K5 MAP2K6 MAP2K7 MAP3K3 MAP4K1 MAP6 MAPK8IP3 MAPKBP1 MARCHF8 MARCKS MAST1 MATK MBNL1 MBTD1 MBTPS2
MCAT MCCC1 MCF2 MCFD2 MCL1 MCM2 MCM3 MCM3AP MCM9 MCUB MDC1 MDK MDM2 MED14 MED17 MED18 MED6 MED9 MEF2D MELK METTL15 METTL22 MEX3C MFAP3 MFAP3L
MGA MGAT4A MGST2 MIER3 MIF4GD MIGA2 MILR1 MINDY3 MIR10A MIR129-2 MIR148A MIR155 MIR9-2 MITD1 MKKS MKLN1 MLF2 MLKL MLXIP MMACHC MMADHC MMUT MNAT1 MND1 MNDA
MNS1 MOB1B MOB3A MON2 MORF4L1 MORF4L2 MOSPD3 MPDU1 MPPE1 MREG MRI1 MRPL10 MRPL14 MRPL30 MRPL32 MRPL39 MRPL48 MRPL52 MRPL9 MRPS27 MRPS33 MS4A1 MSL1 MSTO1 MTA2
MTHFS MTIF2 MTIF3 MTMR1 MTMR11 MTMR4 MTSS1 MTTP MTX1 MUS81 MYADM MYADML2 MYC MYNN MYRFL MZF1 N4BP2L2 NAA15 NAA16 NAA20 NAA25 NAA38 NAA50 NABP2 NAGK
NANP NAP1L2 NAPA NAPSA NARS1 NASP NAT10 NAT2 NBN NBR1 NCALD NCF1 NCOA4 NCOR2 NDE1 NDFIP1 NDFIP2 NDUFA3 NDUFAB1 NDUFB7 NDUFC1 NDUFS1 NDUFS6 NEAT1 NECAP1
NEK5 NEK8 NEK9 NELFCD NEMP2 NEU1 NF1 NF2 NFIC NFKBIE NFKBIZ NFU1 NFX1 NFXL1 NHLRC2 NHP2 NIBAN3 NIPSNAP2 NKAP NKD1 NLK NLRC4 NME1 NMI NMNAT3
NMT1 NOL7 NOL8 NOP58 NOS2 NOXA1 NPEPL1 NPEPPS NPHP1 NPLOC4 NQO2 NR1H2 NR2F6 NR3C1 NR6A1 NRBF2 NRP1 NUB1 NUBP2 NUBPL NUDT4 NUDT5 NUDT7 NUF2 NUP160
NUP205 NUP35 NUP98 NUPR2 NXPE3 NXT2 OCIAD1 OCRL OGT OMA1 OMG OOSP1 ORC1 ORC4 OXA1L OXNAD1 P2RY12 P2RY14 P2RY6 PACSIN2 PAFAH1B2 PAK6 PALS2 PARL PARP1
PATL1 PBDC1 PCBD2 PCBP1 PCCB PCDH17 PCDHB16 PCDHB18P PCDHGA1 PCGF5 PCGF6 PCYOX1L PDGFA PDGFRL PDIA3 PDIA6 PDK1 PDPR PDS5B PDXDC1 PDZD11 PEBP4 PELI1 PEX19 PFAS
PFN1 PGAM1 PGAP2 PGAP6 PGBD1 PHC1 PHF21B PHF6 PHF8 PHGDH PHLPP2 PHTF2 PIF1 PIGC PIGK PIGO PIGP PIK3C3 PIK3CG PIK3R1 PIK3R6 PITPNC1 PJA1 PLA1A PLA2G1B
PLAC1 PLAC8L1 PLBD2 PLCD1 PLCL2 PLEK PLEKHA3 PLEKHA4 PLIN1 PLK2 PLOD3 PLPBP PLPP3 PLPP6 PLSCR3 PLSCR5 PLXND1 PMAIP1 PMF1 PMM2 PNLDC1 PNPLA8 POC1A POC1B POLA2
POLD4 POLE2 POLG2 POLL POLQ POLR2H POLR2I POLR3A POLR3G POLRMT POM121 POP4 POU2F2 PPCDC PPFIA3 PPIL1 PPM1D PPM1K PPME1 PPP1CA PPP1R10 PPP1R15A PPP1R16A PPP1R9B PPP2R3C
PPP2R5B PPP6C PPP6R2 PPTC7 PPWD1 PRAMEF8 PRDX6 PRG3 PRKACB PRKAG1 PRKAR1A PRKCE PRKCZ PRKRIP1 PRND PROX1 PRP4K PRPF19 PRPF3 PRPF38A PRPF39 PRPF4 PRPSAP1 PRR13 PRRC2A
PRRC2C PRSS44P PSENEN PSMA1 PSMA2 PSMA3 PSMA4 PSMB6 PSMB7 PSMC2 PSMC6 PSMD14 PSMD7 PSPH PTCD2 PTK2 PTP4A1 PTPMT1 PTPN9 PTPRC PTTG1 PUS7L PYCARD QARS QSOX2
R3HCC1L R3HDM2 RAB11B RAB6A RAD23B RAD51 RAD51C RAD9B RAET1E RAI1 RALBP1 RALGAPA2 RALGAPB RALGPS1 RAP1A RAPGEF6 RASD1 RBM12 RBM38 RBM45 RBM47 RBM5 RBP4 RCAN3 RCC2
RCCD1 RCN2 RCOR3 RCSD1 RDM1 RECQL RELL1 REPS2 RETREG2 RFT1 RFTN2 RFWD3 RFX2 RFX5 RGMB RGS1 RGS13 RGS16 RHBDD3 RHOBTB2 RHOBTB3 RHOH RHOJ RIC8B RILPL2
RINT1 RIOK1 RLBP1 RLIM RNASE6 RNF10 RNF103 RNF121 RNF135 RNF138 RNF141 RNF167 RNF169 RNF41 RNF5 RNFT1 RNGTT RNLS RNPS1 RNU11 RP9 RPA2 RPH3A RPL10 RPL27
RPL29 RPL35A RPL38 RPL39 RPL41 RPL5 RPL6 RPL7 RPP21 RPRD1A RPRD1B RPRD2 RPS10 RPS15A RPS26 RPS29 RPS6KA1 RPS6KB1 RPS8 RPTOR RRM2B RSBN1 RSRC1 RSRC2 RTF2
RUNX1 RUNX3 RYR3 S100A4 S100PBP SAE1 SAMD1 SAMD9L SAMHD1 SAMSN1 SAP30 SARM1 SART3 SBF1 SCAMP3 SCAPER SCARA5 SCARNA17 SCARNA2 SCFD1 SCMH1 SCN3A SCPEP1 SEC14L1 SEC14L5
SEC16B SEC24C SEH1L SELENOS SEMA3G SEPHS1 SEPTIN1 SEPTIN10 SERPINB9 SERTAD1 SESN1 SETD3 SETD4 SETD7 SETX SFRP2 SFTPD SFXN1 SGCD SH2B3 SH3BGRL SH3BP5 SH3BP5L SH3GLB2 SH3KBP1
SHANK2 SHLD2 SHMT1 SHMT2 SHOX2 SHPRH SIAE SIK2 SIKE1 SINHCAF SIX5 SKA1 SKIC8 SKIDA1 SLAMF1 SLAMF6 SLC10A3 SLC14A1 SLC16A14 SLC25A11 SLC25A14 SLC25A20 SLC25A27 SLC25A3 SLC25A35
SLC25A38 SLC29A3 SLC2A3 SLC30A1 SLC30A5 SLC31A2 SLC35A2 SLC35B1 SLC35B2 SLC35B4 SLC35D2 SLC36A4 SLC38A2 SLC39A14 SLC39A2 SLC39A9 SLC41A2 SLC5A6 SLC7A1 SLC9A1 SLC9A8 SLC9B1 SLIRP SLU7 SLX1B
SLX4IP SMAD7 SMC3 SMC4 SMCHD1 SMG7 SMPD1 SMPD5 SMYD3 SNAPIN SNF8 SNHG5 SNIP1 SNORD49A SNORD49B SNORD52 SNORD55 SNRNP200 SNRNP35 SNRNP70 SNTB2 SNU13 SNX10 SNX29 SNX3
SNX4 SOAT1 SOD1 SORD SP110 SP140 SP5 SPA17 SPATA13 SPATA6 SPECC1 SPG11 SPN SPP1 SPPL2A SPR SPRED2 SPRY4 SPSB1 SPSB3 SPTAN1 SQOR SRCIN1 SRD5A3 SRPK2
SRRM1 SRRM2 SRSF1 SSB ST3GAL4 ST6GAL1 ST6GALNAC3 ST7 ST8SIA4 STAG2 STAM STAM2 STAMBPL1 STAP1 STARD13 STARD3NL STARD6 STAT1 STAT5A STC1 STIM2 STIP1 STK25 STK32B STK38L
STRN3 STRN4 STT3B STX11 STX16 STX3 STX5 SUCO SUFU SULT1C2 SUMF2 SUSD3 SUZ12 SWSAP1 SYNCRIP SYNGR4 SYT12 SYT17 SZRD1 TACO1 TAF1 TAF11 TAF1D TAF4 TAF6
TAFA2 TAGLN2 TANGO6 TARBP2 TBC1D10B TBCB TBL1XR1 TBX15 TCEAL9 TCF12 TCF3 TCF7 TCOF1 TCTN1 TDRD3 TECPR1 TECR TEKT3 TENT2 TENT5A TERC TERF2 TERF2IP TEX30 TFAM
TFAP4 TFE3 TFG TFR2 TFRC TGDS THBS3 THEMIS2 THOC1 THOC3 THRAP3 THUMPD2 TIMM10 TIMM13 TIMMDC1 TJAP1 TJP2 TJP3 TLE2 TLE3 TLN1 TLR3 TLR7 TM9SF4 TMA16
TMED3 TMEM100 TMEM102 TMEM143 TMEM169 TMEM18 TMEM186 TMEM192 TMEM242 TMEM258 TMEM33 TMEM45A TMEM59 TMEM60 TMEM63B TMEM67 TMEM82 TMEM9B TMIGD1 TMOD3 TNFAIP6 TNFAIP8 TNFSF15 TNFSF4 TNNI2
TNPO2 TNPO3 TNRC6A TOR1AIP1 TOR1AIP2 TOX TPK1 TPM3 TPMT TPRA1 TPX2 TRA2B TRAM1 TRAP1 TRAPPC1 TRAPPC5 TRAPPC9 TREML4 TRERF1 TRIAP1 TRIB2 TRIM11 TRIM23 TRIM36 TRIM37
TRIM56 TRMT10A TRNAU1AP TRNT1 TRPA1 TRPC2 TRPM7 TRPV2 TRUB2 TSC22D4 TSG101 TSHZ1 TSLIG3A TSLIG3C TSLP TSPAN14 TSPAN17 TSPAN31 TSPAN6 TSPAN8 TSPO2 TSPYL2 TSPYL3 TTBK1 TTC17
TTC28 TTC3 TTC8 TTC9C TTLL6 TTLL9 TTPAL TTYH2 TUBA1A TUBA1C TUBD1 TUBG2 TULP4 TUT4 TVP23B TXLNA TXNDC12 TXNL4B TYRO3 TYW3 U2AF1L4 UAP1L1 UBA1 UBA5 UBAC1
UBALD1 UBAP2L UBB UBC UBE2A UBE2E3 UBE2F UBE3D UBLCP1 UBR2 UBR7 UCK1 UGDH UGGT1 UIMC1 ULK2 UNG UPK3BL1 UQCRQ URM1 USB1 USF2 USP15 USP28 USP33
USP51 UTP14A UTS2B VCAM1 VEGFD VGLL4 VHL VMA22 VPS13B VPS18 VPS26C VPS29 VPS37B VPS39 VPS51 VRK1 VRK2 VSIG10 VWA8 WAS WBP1L WDFY1 WDFY2 WDR1 WDR19
WDR45 WDR53 WDR5B WDR6 WDR75 WDR76 WEE1 WRAP73 WWP1 XPO6 XRCC5 XRN2 YARS1 YBEY YBX3 YDJC YIF1B YIPF4 YJU2 YWHAG ZBTB1 ZBTB14 ZBTB24 ZBTB25 ZBTB38
ZBTB43 ZBTB45 ZC3H12C ZC3H14 ZC3H3 ZC3H6 ZC3HAV1 ZC3HC1 ZCCHC13 ZCCHC8 ZDHHC16 ZFHX2 ZFP1 ZFP3 ZFP64 ZFP91 ZFX ZFYVE27 ZHX2 ZKSCAN3 ZKSCAN8 ZMAT1 ZMAT2 ZMIZ2 ZMYM2
ZMYM6 ZMYND11 ZNG1A ZNHIT3 ZPBP2 ZSWIM7 ZW10
